GO term: neural plate formation
Species: Mus musculus
Database: Gene Ontology annotations
Description: The formation of the flat, thickened layer of ectodermal cells known as the neural plate. The underlying dorsal mesoderm signals the ectodermal cells above it to elongate into columnar neural plate cells. The neural plate subsequently develops into the neural tube, which gives rise to the central nervous system.
Identifier: GO:0021990
Parent terms: is a anatomical structure formation involved in morphogenesis; part of neural plate morphogenesis
Aspect: biological process
Evidence codes: IMP mutant phenotype

Genes annotated directly (1):
- Htt (huntingtin): acts upstream of or within, IMP PMID:7774020
